Organism: Dictyostelium discoideum
Source: Gene Ontology annotations
Aspect: molecular function
Evidence codes: IBA biological aspect of ancestor; IEA electronic annotation

Genes annotated directly (3):
- DDB_G0278505 (hypothetical protein): enables, IBA
- DDB_G0292048 (hypothetical protein): enables, IEA
- fbl (rRNA 2'-O-methyltransferase): enables, IEA

Further genes annotated to more specific terms (1):
- DDB_G0279755 (OB fold-containing protein, nucleic acid binding)

GO term: protein-glutamine N-methyltransferase activity
Catalysis of the reaction: L-glutaminyl-[protein] + S-adenosyl-L-methionine = N(5)-methyl-L-glutaminyl-[protein] + S-adenosyl-L-homocysteine + H+.
Identifier: GO:0036009
Synonyms: protein glutamine N-methylase activity; protein glutamine N-methyltransferase activity
Parent terms: is a N-methyltransferase activity; is a protein methyltransferase activity; is a S-adenosylmethionine-dependent methyltransferase activity
Child terms with annotated genes: histone H2AQ104 methyltransferase activity (2)
